# hypocapnia

Organism: Mus musculus
Source: Mouse Genome Informatics, Mammalian Phenotype annotations of single-gene genotypes

reduced concentration of CO2 in the blood, alveoli or other tissues resulting in the decreased pressure of this component of body gases

Genes whose perturbation gives this phenotype (3):
- Sod2 (superoxide dismutase 2, mitochondrial): Sod2<tm1Cje>/Sod2<tm1Cje> PMID:11677043
- Hif1an (hypoxia-inducible factor 1, alpha subunit inhibitor): Hif1an<tm1.2Rsjo>/Hif1an<tm1.2Rsjo> PMID:20399150
- Ednrb (endothelin receptor type B): Ednrb<tm1.1Nrd>/Ednrb<+> PMID:26240367

Identifier: MP:0003032
Synonyms: decreased partial CO2 pressure
Parent terms: is a abnormal carbon dioxide level
